Organism: Mus musculus
Source: Alliance of Genome Resources disease annotations
Evidence codes: IEA electronic annotation

Associated genes (1):
- Gdf5 (growth differentiation factor 5): implicated via orthology, IEA based on GDF5 (Hsa)

Disease: proximal symphalangism 2
A proximal symphalangism that is characterized by absence of the cuboid bone and lack of shortness of the first and fifth metacarpal bones, and the presence of distal interphalangeal joint fusions and flat feet and that has material basis in heterozygous mutation in the GDF5 gene on chromosome 20q11.
Identifier: DOID:0080788
Synonyms: proximal symphalangism, 1B; SYM1B
Parent terms: is a proximal symphalangism
